# protein-containing complex stabilizing activity

Organism: Dictyostelium discoideum
Source: Gene Ontology annotations
Aspect: molecular function
Evidence codes: IBA biological aspect of ancestor

A molecular function that involves direct binding to one of the subunits of a protein-containing complex, thus preventing an interaction with a factor that would promote dissociation of the complex.

Genes annotated directly (1):
- DDB_G0280243 (hypothetical protein): enables, IBA

Further genes annotated to more specific terms (1):
DDB_G0289701

Identifier: GO:0140777
Parent terms: is a molecular_function
Child terms with annotated genes: microtubule stabilizing activity (1)
